Organism: Homo sapiens
Source: Harmonizome dataset Pathway Commons Protein-Protein Interactions
Set type: interacting protein
Association: protein-protein associations from low-throughput or high-throughput protein-protein interaction data
Measurement: association by data aggregation

Genes (94):
- AKT1 (AKT serine/threonine kinase 1)
- ALDOA (aldolase, fructose-bisphosphate A)
- ATP5F1B (ATP synthase F1 subunit beta)
- ATR (ATR checkpoint kinase)
- ATRIP (ATR interacting protein)
- AZIN1 (antizyme inhibitor 1)
- BARD1 (BRCA1 associated RING domain 1)
- BLM (BLM RecQ like helicase)
- BRCA1 (BRCA1 DNA repair associated)
- CAPN1 (calpain 1)
- CCT3 (chaperonin containing TCP1 subunit 3)
- CD79A (CD79a molecule)
- CDK1 (cyclin dependent kinase 1)
- CENPE (centromere protein E)
- CENPS (centromere protein S)
- CHEK1 (checkpoint kinase 1)
- CHUK (component of inhibitor of nuclear factor kappa B kinase complex)
- CRK (CRK proto-oncogene, adaptor protein)
- DAXX (death domain associated protein)
- DDX39B (DExD-box helicase 39B)
- DNAJB1 (DnaJ heat shock protein family (Hsp40) member B1)
- DUS4L (dihydrouridine synthase 4 like)
- ENO1 (enolase 1)
- ERCC4 (ERCC excision repair 4, endonuclease catalytic subunit)
- FAAP100 (FA core complex associated protein 100)
- FAAP20 (FA core complex associated protein 20)
- FAAP24 (FA core complex associated protein 24)
- FANCB (FA complementation group B)
- FANCC (FA complementation group C)
- FANCD2 (FA complementation group D2)
- FANCE (FA complementation group E)
- FANCF (FA complementation group F)
- FANCG (FA complementation group G)
- FANCI (FA complementation group I)
- FANCL (FA complementation group L)
- FANCM (FA complementation group M)
- FYN (FYN proto-oncogene, Src family tyrosine kinase)
- GNB2 (G protein subunit beta 2)
- GRB2 (growth factor receptor bound protein 2)
- HES1 (hes family bHLH transcription factor 1)
- HPRT1 (hypoxanthine phosphoribosyltransferase 1)
- HSP90AA1 (heat shock protein 90 alpha family class A member 1)
- HSP90B1 (heat shock protein 90 beta family member 1)
- HUS1 (HUS1 checkpoint clamp component)
- IFIT3 (interferon induced protein with tetratricopeptide repeats 3)
- IKBKB (inhibitor of nuclear factor kappa B kinase subunit beta)
- KRT1 (keratin 1)
- LIPG (lipase G, endothelial type)
- MKNK1 (MAPK interacting serine/threonine kinase 1)
- MLH1 (mutL homolog 1)
- MSH2 (mutS homolog 2)
- MX1 (MX dynamin like GTPase 1)
- NAMPT (nicotinamide phosphoribosyltransferase)
- NCK1 (NCK adaptor protein 1)
- NPM1 (nucleophosmin 1)
- NRF1 (nuclear respiratory factor 1)
- NUB1 (negative regulator of ubiquitin like proteins 1)
- PCNA (proliferating cell nuclear antigen)
- PIK3R1 (phosphoinositide-3-kinase regulatory subunit 1)
- PLCG1 (phospholipase C gamma 1)
- POLN (DNA polymerase nu)
- PRPF31 (pre-mRNA processing factor 31)
- PSMA5 (proteasome 20S subunit alpha 5)
- RAD1 (RAD1 checkpoint DNA exonuclease)
- RAD17 (RAD17 checkpoint clamp loader component)
- RAD9A (RAD9 checkpoint clamp component A)
- RFC2 (replication factor C subunit 2)
- RFC3 (replication factor C subunit 3)
- RFC4 (replication factor C subunit 4)
- RFC5 (replication factor C subunit 5)
- RMI1 (RecQ mediated genome instability 1)
- RPA1 (replication protein A1)
- RPA2 (replication protein A2)
- RPL18 (ribosomal protein L18)
- RPS27A (ribosomal protein S27a)
- SGK1 (serum/glucocorticoid regulated kinase 1)
- SMARCA4 (SWI/SNF related BAF chromatin remodeling complex subunit ATPase 4)
- SMARCC1 (SWI/SNF related BAF chromatin remodeling complex subunit C1)
- SMARCD3 (SWI/SNF related BAF chromatin remodeling complex subunit D3)
- SNX5 (sorting nexin 5)
- SPTA1 (spectrin alpha, erythrocytic 1)
- SPTAN1 (spectrin alpha, non-erythrocytic 1)
- SRC (SRC proto-oncogene, non-receptor tyrosine kinase)
- STRA13
- TAF10 (TATA-box binding protein associated factor 10)
- TCERG1 (transcription elongation regulator 1)
- TCP1 (t-complex 1)
- TOP3A (DNA topoisomerase III alpha)
- TOPBP1 (DNA topoisomerase II binding protein 1)
- TPT1 (tumor protein, translationally-controlled 1)
- UBA52 (ubiquitin A-52 residue ribosomal protein fusion product 1)
- UBB (ubiquitin B)
- UBC (ubiquitin C)
- ZNF24 (zinc finger protein 24)

Set: FANCA
Fanconi anemia, complementation group A. The Fanconi anemia complementation group (FANC) currently includes FANCA, FANCB, FANCC, FANCD1 (also called BRCA2), FANCD2, FANCE, FANCF, FANCG, FANCI, FANCJ (also called BRIP1), FANCL, FANCM and FANCN (also called PALB2). The previously defined group FANCH is the same as FANCA. Fanconi anemia is a genetically heterogeneous recessive disorder characterized by cytogenetic instability, hypersensitivity to DNA crosslinking agents, increased chromosomal breakage, and defective DNA repair. The members of the Fanconi anemia complementation group do not share sequence similarity; they are related by their assembly into a common nuclear protein complex. This gene encodes the protein for complementation group A. Alternative splicing results in multiple transcript variants encoding different isoforms. Mutations in this gene are the most common cause of Fanconi anemia. [provided by RefSeq, Jul 2008] (NCBI Entrez Gene Database, 2175)
Link: http://www.ncbi.nlm.nih.gov/gene/2175
